Organism: Homo sapiens
Source: Human Phenotype Ontology gene annotations

Genes with this phenotype in their diseases (7):
- KIF21A (kinesin family member 21A): Congenital fibrosis of extraocular muscles (ORPHA:45358, very frequent)
- TUBA1A (tubulin alpha 1a): Congenital fibrosis of extraocular muscles (ORPHA:45358, very frequent)
- TUBB3 (tubulin beta 3 class III): Congenital fibrosis of extraocular muscles (ORPHA:45358, very frequent)
- PHOX2A (paired like homeobox 2A): Congenital fibrosis of extraocular muscles (ORPHA:45358, very frequent)
- COL25A1 (collagen type XXV alpha 1 chain): Congenital fibrosis of extraocular muscles (ORPHA:45358, very frequent)
- GRM1 (glutamate metabotropic receptor 1): Autosomal recessive congenital cerebellar ataxia due to MGLUR1 deficiency (ORPHA:324262, frequent)
- TUBB2B (tubulin beta 2B class IIb): Congenital fibrosis of extraocular muscles (ORPHA:45358, very frequent)

Further genes annotated to more specific terms (6):
CHN1, MAFB, MYMX, ROBO3, MYMK, SALL4

Phenotype: Abnormality of ocular abduction
An abnormality involving the movement of the eye outwards.
Identifier: HP:0011347
Parent terms: is a Abnormality of eye movement
Child terms with annotated genes: Impaired ocular abduction (6)
